Organism: Rattus norvegicus
Source: Alliance of Genome Resources disease annotations
Evidence codes: IMP mutant phenotype

Associated genes (1):
- Trpa1 (transient receptor potential cation channel, subfamily A, member 1): implicated, IMP PMID:30381276

Further genes annotated to more specific terms (76):
Mapk3, Bad, Cyp2c66, Vdr, Trpv1, Mmp2, Tjp1, Angpt2, Bcl2l1, Igf1r, Oxt, RT1-Db1, Hmox1, Mmp3, Il27, Tnf, Mir29a, Cldn4, Mapk1, Bcl2, Cblif, Il5, Cyp2c24, Ptges, Vegfa,
Fos, Mmp9, Sst, Aco1, RT1-Db2, Alb, Ada, Tff1, Angpt1, Fas, Fgf2, Muc6, Il33, Muc5ac, Cat, Ccl5, Men1, Egf, Foxo4, Cnr1, Cftr, Egfr, Tfrc, Hrh3, Tek,
Nos3, Cyp2c55, Il25, F13a1, Cyp2c6, F11r, Pole, Gsr, Idua, Cldn3, Psmb9, Oxtr, Mmp13, Col18a1, Ptgs2, Timp1, Hpgd, Mir223, Ptger1, Agt, Bmp4, Faslg, Stat3, Casp3, Il13,
Slc11a2

Disease: duodenum disease
An intestinal disease that is located in the duodenum.
Identifier: DOID:4072
Synonyms: duodenal disease; duodenal diseases; duodenum disorder
Parent terms: is a intestinal disease
Child terms with annotated genes: peptic ulcer disease (74); Duodenal Neoplasms (2)
